GO term: membrane fusion
Species: Canis lupus familiaris
Database: Gene Ontology annotations
Description: The membrane organization process that joins two lipid bilayers to form a single membrane.
Identifier: GO:0061025
Synonyms: cellular membrane fusion
Parent terms: is a membrane organization
Child terms with annotated genes: membrane fusion involved in acrosome reaction (1); fusion of virus membrane with host plasma membrane (2); organelle membrane fusion (78)
Aspect: biological process
Evidence codes: IBA biological aspect of ancestor; IEA electronic annotation

Genes annotated directly: involved in, IEA (14):
- A0A8I3NYT3
- DCSTAMP (dendrocyte expressed seven transmembrane protein)
- STX5 (syntaxin 5)
- NSFL1C (NSFL1 cofactor)
- VTI1A (vesicle transport through interaction with t-SNAREs 1A)
- HACE1 (HECT domain and ankyrin repeat containing E3 ubiquitin protein ligase 1)
- STX3 (syntaxin 3)
- A0A8I3N4W0
- MYOF (myoferlin)
- UBXN2B (UBX domain protein 2B)
- BET1L (Bet1 golgi vesicular membrane trafficking protein like)
- LOC119865231 (UBX domain-containing protein 2A)
- USE1 (unconventional SNARE in the ER 1)
- STX18 (syntaxin 18)

Genes annotated directly: involved in, IBA; IEA (4):
DYSF, FER1L5, HUWE1, USO1

Further genes annotated to more specific terms (75):
ATL2 VPS4A SNCA PIKFYVE RAB29 STX1B ATP13A2 STX16 SYT7 CAV2 CLN3 VTI1B C9orf72 STX17 STX10 CHMP3 ANKFY1 STX2 PIP4K2A GOSR1 VPS33A RUBCNL STX4 RUFY4 SOX30
STXBP2 VAMP4 VPS39 STX12 GAS6 PIP4K2B A0A8I3RU45 GOSR2 VPS16 BNIP1 SYT11 MYH9 RAB4B YIPF7 SNAP47 RAB2A YIPF5 SNAP25 YIPF4 TGFBRAP1 RAB32 STX19 YKT6 RAB7A LOC119866770
ARL8B SNAP29 EPG5 RAB38 SYT4 NECTIN2 ATL1 STX1A A0A8I3S4Q3 STX8 STX6 RAB7B VAMP8 RAB20 VCPIP1 STX7 VAMP7 RAB39A STX11 VPS41 SNAP23 A0A8I3RTL1 NKD2 VPS8 UVRAG
